# Abnormality of the tonsils

Organism: Homo sapiens
Source: DisGeNET, all sources
Class: Anatomical Abnormality

Score 0.1 to 0.3 (12):
ARVCF, BTK, COMT, GP1BB, IDUA, RREB1, SCN8A, TBX1, HIRA, UFD1, SEC24C, JMJD1C

UMLS: C4021975
